# activation of innate immune response (GO:0002218)

Organism: Drosophila melanogaster
Source: FlyEnrichr library GO Biological Process GeneRIF Predicted zscore
Set type: genes predicted for the term from their co-expression with genes already linked to it

Genes (80):
- PGRP-LC (Peptidoglycan recognition protein LC)
- Indy (I'm not dead yet)
- mbc (myoblast city)
- Gclc (Glutamate-cysteine ligase catalytic subunit)
- LamC (Lamin C)
- foxo (forkhead box, sub-group O)
- Ssk (Snakeskin)
- wnd (wallenda)
- WASp (WASp)
- AdamTS-A (ADAM metallopeptidase with thrombospondin type 1 motif A)
- pain (painless)
- pirk (poor Imd response upon knock-in)
- PGRP-LF (Peptidoglycan recognition protein LF)
- Cip4 (Cdc42-interacting protein 4)
- CG3632 (uncharacterized protein)
- CrebB (Cyclic-AMP response element binding protein B)
- mthl10 (methuselah-like 10)
- insc (inscuteable)
- pyr (pyramus)
- Socs36E (Suppressor of cytokine signaling at 36E)
- Tango1 (Transport and Golgi organization 1)
- rhea (rhea)
- p130CAS (p130CAS)
- Myo61F (Myosin 61F)
- Prestin (prestin)
- Galphaf (G protein alpha subunit f)
- mib1 (mind bomb 1)
- Diap1 (Death-associated inhibitor of apoptosis 1)
- Irk1 (Inwardly rectifying potassium channel 1)
- PGRP-LB (Peptidoglycan recognition protein LB)
- drpr (draper)
- dia (diaphanous)
- Mmp1 (Matrix metalloproteinase 1)
- unc-45 (uncoordinated 45)
- Dad (Daughters against dpp)
- Myo31DF (Myosin 31DF)
- GATAe (GATAe)
- l(2)gd1 (lethal (2) giant discs 1)
- Thor (thor)
- scb (scab)
- Myd88 (Myd88)
- TM9SF2 (Transmembrane 9 superfamily protein member 2)
- dl (dorsal)
- Zip89B (Zinc/iron regulated transporter-related protein 89B)
- Dif (Dorsal-related immunity factor)
- Trpml (Transient receptor potential cation channel, mucolipin)
- chico (chico)
- Rac2 (Rac2)
- Gmap (Golgi microtubule-associated protein)
- mys (myospheroid)
- IP3K2 (Inositol 1,4,5-triphosphate kinase 2)
- klar (klarsicht)
- Dys (Dystrophin)
- puc (puckered)
- Itgbn (Integrin betanu subunit)
- dally (division abnormally delayed)
- Hnf4 (Hepatocyte nuclear factor 4)
- Spn42Da (Serpin 42Da)
- Dredd (Death related ced-3/Nedd2-like caspase)
- peb (pebbled)
- Rel (Relish)
- PGRP-LA (Peptidoglycan recognition protein LA)
- Tep4 (Thioester-containing protein 4)
- LanB1 (LanB1)
- mew (multiple edematous wings)
- sd (scalloped)
- Idgf1 (Imaginal disc growth factor 1)
- wdp (windpipe)
- cher (cheerio)
- Vps2 (Vacuolar protein sorting 2)
- rols (rolling pebbles)
- Gadd45 (Growth arrest and DNA damage-inducible 45)
- hry (hairy)
- GEFmeso (Guanine nucleotide exchange factor in mesoderm)
- Gli (Gliotactin)
- MTF-1 (Metal response element-binding Transcription Factor-1)
- Pld (Phospholipase D)
- ALiX (ALG-2 interacting protein X)
- Ets21C (Ets at 21C)
- Rho1 (Rho1)
